Organism: Homo sapiens
Source: Rat Genome Database disease ontology annotations
Evidence codes: IAGP association of genotype and phenotype; ISS sequence or structural similarity

Genes annotated directly (2):
- MSH6 (mutS homolog 6): IAGP from ClinVar PMID:22493294
- GBA1 (glucosylceramidase beta 1): IAGP from ClinVar; IAGP from ClinVar PMID:10079102; IAGP from ClinVar PMID:10649495; 12 more | susceptibility, IAGP from OMIM

Disease: Gaucher's disease type I
A Gaucher's disease characterized by absence of primary central nervous system involvement that has material basis homozygous or compound heterozygous mutation in the GBA1 gene on chromosome 1q22.
Identifier: DOID:0110957
Synonyms: Gaucher's disease, type 1; Gaucher disease, noncerebral juvenile; Gaucher disease, non neuronopathic form; Gaucher disease type 1; Gaucher disease, type I; GD1
Parent terms: is a Gaucher's disease
